pH-gated sodium channel activity
Canis lupus familiaris, Gene Ontology annotations

A gated channel activity that enables the transmembrane transfer of a sodium ion by a channel that opens in response to a change in pH.

Identifier: GO:0160125
Parent terms: is a ligand-gated sodium channel activity; is a pH-gated monoatomic ion channel activity
Aspect: molecular function
Evidence codes: IBA biological aspect of ancestor; IEA electronic annotation

Genes annotated directly (2):
- ASIC2 (acid sensing ion channel subunit 2): enables, IEA
- ASIC3 (acid sensing ion channel subunit 3): enables, IBA; IEA
